Dars2
Mus musculus, miEAA, miRTarBase mature

microRNAs (12):
mmu-miR-139-5p mmu-miR-10b-5p mmu-miR-10a-5p mmu-miR-804 mmu-miR-3089-5p mmu-miR-3082-5p mmu-miR-665-3p mmu-miR-759 mmu-miR-5135 mmu-miR-339-5p mmu-miR-1195 mmu-miR-1934-5p
